GO term: mitochondrial citrate transmembrane transport
Species: Homo sapiens
Database: Gene Ontology annotations
Description: The directed movement of citrate, 2-hydroxy-1,2,3-propanetricarboxylate, into or out of a mitochondrial matrix.
Identifier: GO:0006843
Parent terms: is a citrate transport; is a mitochondrial tricarboxylic acid transmembrane transport
Aspect: biological process
Evidence codes: IBA biological aspect of ancestor; IDA direct assay

Genes annotated directly (1):
- SLC25A1 (solute carrier family 25 member 1): involved in, IDA PMID:29031613; IBA
